Organism: Homo sapiens
Source: DisGeNET, curated associations
Class: Neoplastic Process

Associated genes (140):
- CDH1 (cadherin 1): score 0.60; CTD; 2 papers
- CDKN2A (cyclin dependent kinase inhibitor 2A): score 0.60; CTD, UNIPROT; 2 papers
- NQO1 (NAD(P)H quinone dehydrogenase 1): score 0.60; CTD; 1 papers
- ERCC2 (ERCC excision repair 2, TFIIH core complex helicase subunit): score 0.60; CGI, CTD; 2 papers
- FGFR3 (fibroblast growth factor receptor 3): score 0.60; CGI, CTD; 4 papers
- GSTP1 (glutathione S-transferase pi 1): score 0.60; CTD; 3 papers
- HRAS (HRas proto-oncogene, GTPase): score 0.60; CGI, CTD; 3 papers
- TP53 (tumor protein p53): score 0.60; CTD; 5 papers
- TSC1 (TSC complex subunit 1): score 0.60; CGI, UNIPROT; 0 papers
- ATM (ATM serine/threonine kinase): score 0.58; CGI, CTD; 1 papers
- STAG2 (STAG2 cohesin complex component): score 0.57; CGI, CTD; 3 papers
- KDM6A (lysine demethylase 6A): score 0.56; CGI, CTD; 1 papers
- RB1 (RB transcriptional corepressor 1): score 0.54; CGI, CTD; 0 papers
- NAT1 (N-acetyltransferase 1): score 0.40; CTD; 1 papers
- NAT2 (N-acetyltransferase 2): score 0.40; CTD; 5 papers
- CDKN1A (cyclin dependent kinase inhibitor 1A): score 0.40; CTD; 1 papers
- EGFR (epidermal growth factor receptor): score 0.40; CTD; 2 papers
- MTOR (mechanistic target of rapamycin kinase): score 0.40; CGI; 0 papers
- GPX1 (glutathione peroxidase 1): score 0.40; CTD; 1 papers
- GSTM1 (glutathione S-transferase mu 1): score 0.40; CTD; 2 papers
- IGF1 (insulin like growth factor 1): score 0.40; CTD; 1 papers
- CXCL8 (C-X-C motif chemokine ligand 8): score 0.40; CTD; 1 papers
- KRAS (KRas proto-oncogene, GTPase): score 0.40; CTD; 1 papers
- MMP2 (matrix metallopeptidase 2): score 0.40; CTD; 1 papers
- MMP9 (matrix metallopeptidase 9): score 0.40; CTD; 1 papers
- MTHFR (methylenetetrahydrofolate reductase): score 0.40; CTD; 1 papers
- MYC (MYC proto-oncogene, bHLH transcription factor): score 0.40; CTD; 1 papers
- PTGS2 (prostaglandin-endoperoxide synthase 2): score 0.40; CTD; 7 papers
- TERT (telomerase reverse transcriptase): score 0.40; CTD; 1 papers
- TNF (tumor necrosis factor): score 0.40; CTD; 1 papers
- PSCA (prostate stem cell antigen): score 0.40; CTD; 2 papers
- RASSF1 (Ras association domain family member 1): score 0.40; CTD; 1 papers
- MIR145 (microRNA 145): score 0.40; CTD; 1 papers
- ESR1 (estrogen receptor 1): score 0.39; CTD; 1 papers
- IL2 (interleukin 2): score 0.39; CTD; 2 papers
- SOD2 (superoxide dismutase 2): score 0.39; CTD; 2 papers
- ESR2 (estrogen receptor 2): score 0.38; CTD; 1 papers
- MIR100 (microRNA 100): score 0.38; CTD; 1 papers
- FAS (Fas cell surface death receptor): score 0.37; CTD; 1 papers
- KLF5 (KLF transcription factor 5): score 0.37; CTD; 1 papers
- CCNE1 (cyclin E1): score 0.36; CTD; 2 papers
- GLI1 (GLI family zinc finger 1): score 0.36; CTD; 1 papers
- NOTCH1 (notch receptor 1): score 0.36; CGI; 0 papers
- SOX2 (SRY-box transcription factor 2): score 0.36; CTD; 1 papers
- MIR29C (microRNA 29c): score 0.36; CTD; 1 papers
- MIR99A (microRNA 99a): score 0.36; CTD; 1 papers
- ERBB3 (erb-b2 receptor tyrosine kinase 3): score 0.35; CGI; 0 papers
- TIMP2 (TIMP metallopeptidase inhibitor 2): score 0.35; CTD; 1 papers
- TACC3 (transforming acidic coiled-coil containing protein 3): score 0.35; CTD; 1 papers
- TYMP (thymidine phosphorylase): score 0.34; CTD; 2 papers
- ERCC4 (ERCC excision repair 4, endonuclease catalytic subunit): score 0.34; CTD; 1 papers
- KMT2D (lysine methyltransferase 2D): score 0.34; CTD; 1 papers
- HMGN5 (high mobility group nucleosome binding domain 5): score 0.34; CTD; 1 papers
- CSF3 (colony stimulating factor 3): score 0.33; CTD; 2 papers
- GSTZ1 (glutathione S-transferase zeta 1): score 0.33; CTD; 1 papers
- IFNA2 (interferon alpha 2): score 0.33; CTD; 1 papers
- IGFBP3 (insulin like growth factor binding protein 3): score 0.33; CTD; 1 papers
- NOTCH2 (notch receptor 2): score 0.33; CGI; 0 papers
- POLB (DNA polymerase beta): score 0.33; CTD; 1 papers
- UGT2B7 (UDP glucuronosyltransferase family 2 member B7): score 0.33; CTD; 1 papers
- ARID1A (AT-rich interaction domain 1A): score 0.33; CTD; 1 papers
- AS3MT (arsenite methyltransferase): score 0.33; CTD; 3 papers
- LOXL4 (lysyl oxidase like 4): score 0.33; CTD; 1 papers
- CREBBP (CREB binding lysine acetyltransferase): score 0.32; CTD; 1 papers
- CYP4B1 (cytochrome P450 family 4 subfamily B member 1): score 0.32; CTD; 1 papers
- HMGB3 (high mobility group box 3): score 0.32; CTD; 1 papers
- IGFBP5 (insulin like growth factor binding protein 5): score 0.32; CTD; 1 papers
- MDM4 (MDM4 regulator of p53): score 0.32; CGI; 0 papers
- MPO (myeloperoxidase): score 0.32; CTD; 1 papers
- MT3 (metallothionein 3): score 0.32; CTD; 1 papers
- PRSS3 (serine protease 3): score 0.32; CTD; 1 papers
- SLC19A1 (solute carrier family 19 member 1): score 0.32; CTD; 1 papers
- HDAC4 (histone deacetylase 4): score 0.32; CTD; 1 papers
- FERMT2 (FERM domain containing kindlin 2): score 0.32; CTD; 1 papers
- MIR532 (microRNA 532): score 0.32; CTD; 1 papers
- ACHE (acetylcholinesterase (Yt blood group)): score 0.31; CTD; 1 papers
- BIRC3 (baculoviral IAP repeat containing 3): score 0.31; CTD; 1 papers
- EP300 (EP300 lysine acetyltransferase): score 0.31; CTD; 1 papers
- FANCA (FA complementation group A): score 0.31; CTD; 1 papers
- BPTF (bromodomain PHD finger transcription factor): score 0.31; CTD; 1 papers
- HOXA9 (homeobox A9): score 0.31; CTD; 1 papers
- IFNB1 (interferon beta 1): score 0.31; CTD; 1 papers
- LIG1 (DNA ligase 1): score 0.31; CTD; 1 papers
- LOXL1 (lysyl oxidase like 1): score 0.31; CTD; 1 papers
- KMT2A (lysine methyltransferase 2A): score 0.31; CTD; 1 papers
- MT2A (metallothionein 2A): score 0.31; CTD; 2 papers
- PPP3CC (protein phosphatase 3 catalytic subunit gamma): score 0.31; CTD; 1 papers
- TFRC (transferrin receptor): score 0.31; CTD; 1 papers
- TRPV1 (transient receptor potential cation channel subfamily V member 1): score 0.31; CTD; 1 papers
- USP7 (ubiquitin specific peptidase 7): score 0.31; CTD; 1 papers
- BAP1 (BRCA1 associated deubiquitinase 1): score 0.31; CTD; 1 papers
- EOMES (eomesodermin): score 0.31; CTD; 1 papers
- INPP4B (inositol polyphosphate-4-phosphatase type II B): score 0.31; CTD; 1 papers
- APOBEC3B (apolipoprotein B mRNA editing enzyme catalytic subunit 3B): score 0.31; CTD; 2 papers
- GSTO2 (glutathione S-transferase omega 2): score 0.31; CTD; 1 papers
- MIR34B (microRNA 34b): score 0.31; CTD; 1 papers
- MIR4324 (microRNA 4324): score 0.31; CTD; 1 papers
- AMFR (autocrine motility factor receptor): score 0.30; CTD; 1 papers
- ANPEP (alanyl aminopeptidase, membrane): score 0.30; CTD; 1 papers
- AQP3 (aquaporin 3 (Gill blood group)): score 0.30; CTD; 1 papers
- RHOA (ras homolog family member A): score 0.30; CTD; 1 papers
- ATP5F1D (ATP synthase F1 subunit delta): score 0.30; CTD; 1 papers
- NCAN (neurocan): score 0.30; CTD; 1 papers
- ENO2 (enolase 2): score 0.30; CTD; 1 papers
- FANCC (FA complementation group C): score 0.30; CGI; 0 papers
- ISL1 (ISL LIM homeobox 1): score 0.30; CTD; 1 papers
- KRT16 (keratin 16): score 0.30; CTD; 1 papers
- LAMA2 (laminin subunit alpha 2): score 0.30; CTD; 1 papers
- MAGEA9 (MAGE family member A9): score 0.30; CTD; 1 papers
- MT1A (metallothionein 1A): score 0.30; CTD; 1 papers
- POR (cytochrome p450 oxidoreductase): score 0.30; CTD; 1 papers
- PSMB2 (proteasome 20S subunit beta 2): score 0.30; CTD; 1 papers
- NECTIN2 (nectin cell adhesion molecule 2): score 0.30; CTD; 1 papers
- SRC (SRC proto-oncogene, non-receptor tyrosine kinase): score 0.30; CTD; 2 papers
- PRDM2 (PR/SET domain 2): score 0.30; CTD; 1 papers
- SMC1A (structural maintenance of chromosomes 1A): score 0.30; CTD; 1 papers
- GGH (gamma-glutamyl hydrolase): score 0.30; CTD; 1 papers
- NCOR1 (nuclear receptor corepressor 1): score 0.30; CTD; 1 papers
- RALGPS1 (Ral GEF with PH domain and SH3 binding motif 1): score 0.30; CTD; 1 papers
- ESPL1 (extra spindle pole bodies like 1, separase): score 0.30; CTD; 1 papers
- SLC12A7 (solute carrier family 12 member 7): score 0.30; CTD; 1 papers
- FBXW8 (F-box and WD repeat domain containing 8): score 0.30; CTD; 1 papers
- PABPC1 (poly(A) binding protein cytoplasmic 1): score 0.30; CTD; 1 papers
- SMC1B (structural maintenance of chromosomes 1B): score 0.30; CTD; 1 papers
- ASAP1 (ArfGAP with SH3 domain, ankyrin repeat and PH domain 1): score 0.30; CTD; 1 papers
- ANKFY1 (ankyrin repeat and FYVE domain containing 1): score 0.30; CTD; 1 papers
- ASXL2 (ASXL transcriptional regulator 2): score 0.30; CTD; 1 papers
- KMT2C (lysine methyltransferase 2C): score 0.30; CTD; 1 papers
- TBL1XR1 (TBL1X/Y related 1): score 0.30; CGI; 0 papers
- CLPTM1L (CLPTM1 like): score 0.30; CTD; 1 papers
- CHD6 (chromodomain helicase DNA binding protein 6): score 0.30; CTD; 1 papers
- IGSF21 (immunoglobin superfamily member 21): score 0.30; CTD; 1 papers
- NRSN1 (neurensin 1): score 0.30; CTD; 1 papers
- VWA3A (von Willebrand factor A domain containing 3A): score 0.30; CTD; 1 papers
- MAPK15 (mitogen-activated protein kinase 15): score 0.30; CTD; 1 papers
- CALHM1 (calcium homeostasis modulator 1): score 0.30; CTD; 1 papers
- OR8S1 (olfactory receptor family 8 subfamily S member 1): score 0.30; CTD; 1 papers
- YJEFN3 (YjeF N-terminal domain containing 3): score 0.30; CTD; 1 papers
- ANXA2R (annexin A2 receptor): score 0.30; CTD; 1 papers
- MIR33B (microRNA 33b): score 0.30; CTD; 1 papers

Disease: Bladder Neoplasm
UMLS: C0005695
